# regulation of protein secretion

Organism: Canis lupus familiaris
Source: Gene Ontology annotations
Aspect: biological process
Evidence codes: IBA biological aspect of ancestor; IEA electronic annotation; IMP mutant phenotype

Any process that modulates the frequency, rate or extent of the controlled release of a protein from a cell.

Genes annotated directly (2):
- DISP1 (dispatched RND transporter family member 1): involved in, IMP PMID:20023168
- RHBDF2 (rhomboid 5 homolog 2): involved in, IBA; IEA

Genes annotated directly: involved in, IEA (6):
RHBDF1, P3H1, INS, DNAJC1, KRT20, SIRT6

Further genes annotated to more specific terms (98):
A0A8I3MLP2, ABCC8, ADCY5, ADCY8, ADRA2A, ADTRP, ALOX5, ANKRD1, APBB3, APOE, ATP13A2, BLK, C1QTNF3, C2CD2L, CAPN10, CCL5, CD200, CD2AP, CHGA, CLOCK, DOC2B, DPH3, DRD2, DRD3, DRD4,
ERP29, EXPH5, F2R, F2RL1, FAM3D, FFAR1, FGB, FGG, G6PC2, GCG, GCK, GHRL, GIP, GOLPH3L, GPER1, HNF4A, IFNG, IL1B, IL6, IRS1, IRS2, ISL1, KCNB1, KCNJ11, KLF7,
LRRC8A, MCU, MLXIPL, MTNR1B, NLGN2, NNAT, NOS2, NR1D1, NR1H4, OPRM1, OR51E2, PDE1C, PICK1, PIM3, POFUT3, POFUT4, PPID, PTPN23, RAB11FIP3, RFX6, RSAD2, SERGEF, SIRT4, SLC2A2, SLC9B2,
SOX4, SRI, SRRM3, SSTR5, STX4, STXBP4, SYT7, SYTL4, TCF7L2, TFAP2B, TGFB1, TGFB2, TGFB3, TLR2, TLR4, TM7SF3, TMED10, TMEM181, TNF, TRH, TRPM5, UCN3, ZBED6

Identifier: GO:0050708
Parent terms: is a regulation of protein transport; is a regulation of secretion by cell
Regulates: regulates protein secretion
Child terms with annotated genes: negative regulation of protein secretion (28); positive regulation of protein secretion (52); regulation of insulin secretion (60); regulation of Wnt protein secretion (3); regulation of adiponectin secretion (2); regulation of renin secretion into blood stream (4); regulation of matrix metallopeptidase secretion (3)
